POU1F1 (POU class 1 homeobox 1)
Homo sapiens, ChEA3 tissue library, endocrine glands

Content: genes co-expressed with the factor in samples of this tissue

Co-expressed genes (300):
RP11-430G17.1, WASHC2A, RP1-232L22__A.1, AFF4, IQCJ, ATP6V1C1, POU4F3, WASHC2C, TRHR, RP11-361M10.3, UBR5, RP11-456P18.2, REC114, OR2L13, AC079112.1, APOBEC4, GHC-602D8.2, HNRNPC, SLC23A1, ST13P21, RP1-102G20.2, AP5Z1, OR2L2, NUTM2E, RP11-365D23.2,
DCDC2C, KLRC3, RP11-1006G14.5, WDR26, TAS2R9, WASHC5, KISS1, TEX13D, MAP3K19, CICP16, SNX8, GALR2, RP11-1281K21.1, UAP1L1, TNFRSF10D, RAB5CP2, LZTFL1, LATS2, MICU1, ATP6V0D1, RPL12P24, OVGP1, CHRM4, FOXD4L6, KRT8P29,
OGFOD1P1, CYP2T3P, CHM, PDC, TMEM74, NPTN, NHLH1, MTCO1P4, IMMP1LP3, RP11-18B3.3, ATF4, LAMP1, ZFYVE26, RP11-417N10.3, CALHM4, AP001331.1, SLC25A44, TRIM60P19, KIDINS220, DLX2, SPATA25, MRPS31P2, PEA15, KRT18P4, CTB-179I1.1,
CLDN19, CCDC17, PRDX3P3, AC006355.3, FREY1, MRPS15P1, TSC1, RP11-564C24.1, SAP18P3, CEP162, TNKS2, AP000350.6, OSTM1, MARK2P17, LHX4, ADAM11, CLK3P2, DPPA2P2, TAF2, MARK3P3, MTND1P5, CCDC169-SOHLH2, GOLT1A, FBXO28, SLC12A6,
TMBIM6, DVL2, OR7E100P, TMEM95, TAS2R7, POU5F1P4, OR10V2P, KYAT1, ATG14, TEAD1, OR5AU1, SIGLEC18P, RB1CC1, WNT8B, ZNF207, MEP1B, HSPE1P22, LINGO3, TRPM7, ATP6V0E1, RP4-764D2.1, GLMP, VPS41, GPR79P, PSMA2P1,
RP11-46A10.8, GTF2H1, RP11-14I17.1, CTSA, POU2F1, ATP6V1H, C8orf88, MCOLN1, KDM5C, MARK2P6, TCF24, VDAC2P4, SACK1G, PPRC1, LGALS8, NUDT17, CYCSP55, TET3, KRT18P9, UBR4, PPP1R2P6, PPT1, LY96, ASXL2, BTF3P6,
AC005559.3, ZNF79, THOC6, NPM1P26, ASS1P12, EPHA6, TPTE2, RPS3AP2, MXD1, RBM19, FUT5, RP11-297K7.1, CD300LB, GBA1, FOXD3, REM2, RNF185, XRN1, HEXB, PGAM1P3, AC004945.1, ASH1L, AKAP17BP, TEX10, ALOXE3,
SNX32, CREBRF, TFAP2E, SLC25A6P5, RP11-727F15.14, RP1-102G20.4, NIPA2P4, SLC10A5P1, CTD-2033A16.2, MAP7D2, RP11-811O14.1, FOXD4L1, RP3-391O22.3, RP11-723O4.3, GLA, SDAD1P1, ZBTB40, SMARCE1P3, CD164, CLIC4P2, DIP2B, CIAO2AP2, RNF114, RP11-45M22.4, KHDC4,
RP11-46A10.6, CNTF, RC3H2, MAP1LC3B, PUM1, RP11-382M14.1, SNAPC1, PABPN1L, CTNS, OTP, WDR49, SBNO1, GOLGA6D, UBXN7, CCDC83, RP11-392O18.2, FLCN, TTC24, HMGB1P7, TINCR, OR11M1P, PLD6, MFSD1, ADNP2, TP53INP1,
PPP1R15A, AC006539.3, AMH, RLF, SEPHS1P4, RP11-468O2.1, PAQR6, RP11-640N20.6, GJB7, GS1-304P7.1, REXO1L11P, VN1R11P, SRSF3, CTB-60B18.10, MYSM1, HELZ, AOC2, TAS2R10, UBTFL1, RP11-248C1.4, LYPD1, PRPS1P2, CLDN24, RP5-1065J22.4, CREB5,
KLRC2, GPR152, NDUFAF4P4, CBARP, GPATCH3, SRP72P2, KLHL24, ELK1, LRRC37A15P, DIAPH3, SLC35G6, CLEC4A, TBC1D22B, DUSP8, RP11-686D22.3, FAM209A, RP6-99M1.1, ARF4, RP11-737O24.3, CTB-179I1.3, GET3, EIF5, TAF5, IGF2R, POU5F1P3,
PIP5K1A, SNX16, SLC7A5P1, CLCA3P, FNDC11, AEN, ZNF300, RP1-186E20.1, NEU1, RIMOC1, CTD-2396E7.7, RP11-309L24.4, PCF11, QSOX2, GRM2, SAMD8, POMZP3, SEC61A2, HRH1, INTS2, MIA, ZNF317, SEC31B, DOHH, RPL7P28
